glial cell migration
Sus scrofa, Gene Ontology annotations

The orderly movement of a glial cell, non-neuronal cells that provide support and nutrition, maintain homeostasis, form myelin, and participate in signal transmission in the nervous system.

Identifier: GO:0008347
Synonyms: glia cell migration
Parent terms: is a cell migration; part of gliogenesis
Child terms with annotated genes: telencephalon glial cell migration (6); astrocyte cell migration (2)
Aspect: biological process
Evidence codes: IEA electronic annotation; ISS sequence or structural similarity

Genes annotated directly (2):
- AZU1 (azurocidin 1): involved in, ISS; IEA
- TGFB2 (transforming growth factor beta 2): involved in, ISS

Further genes annotated to more specific terms (8):
SUN1, SRGAP2, CCL2, DAB2IP, CCL3L1, ZMIZ1, LAMB1, RTN4
